# BL6616 (CDC42EP1)

Organism: Homo sapiens
Source: Harmonizome dataset NURSA Protein Complexes
Set type: protein complex
Association: protein-protein complex associations by identification of protein in complex recovered using IP-MS
Measurement: protein complex by immuno-precipitation followed by mass spectrometry

Genes (139):
- RPL13 (ribosomal protein L13)
- CCAR2 (cell cycle and apoptosis regulator 2)
- CPSF3 (cleavage and polyadenylation specific factor 3)
- DCD (dermcidin)
- RPS8 (ribosomal protein S8)
- NFKBIB (NFKB inhibitor beta)
- PRRC2C (proline rich coiled-coil 2C)
- RBM39 (RNA binding motif protein 39)
- P4HA1 (prolyl 4-hydroxylase subunit alpha 1)
- RPL18 (ribosomal protein L18)
- HSPA6 (heat shock protein family A (Hsp70) member 6)
- KDM1A (lysine demethylase 1A)
- POLR3B (RNA polymerase III subunit B)
- RPS18 (ribosomal protein S18)
- TOP2B (DNA topoisomerase II beta)
- TUBA1C (tubulin alpha 1c)
- RPL4 (ribosomal protein L4)
- RPS3 (ribosomal protein S3)
- HSPA2 (heat shock protein family A (Hsp70) member 2)
- RUVBL1 (RuvB like AAA ATPase 1)
- TUBB3 (tubulin beta 3 class III)
- SNX6 (sorting nexin 6)
- EPB41L2 (erythrocyte membrane protein band 4.1 like 2)
- RPS15A (ribosomal protein S15a)
- C4B (complement C4B (Chido/Rodgers blood group))
- RPL23A (ribosomal protein L23a)
- HSPA8 (heat shock protein family A (Hsp70) member 8)
- B3GLCT (beta 3-glucosyltransferase)
- SP1 (Sp1 transcription factor)
- POLR1C (RNA polymerase I and III subunit C)
- RPL7 (ribosomal protein L7)
- DDX5 (DEAD-box helicase 5)
- H1-2 (H1.2 linker histone, cluster member)
- NPM1 (nucleophosmin 1)
- HSP90AA1 (heat shock protein 90 alpha family class A member 1)
- LMNA (lamin A/C)
- SYMPK (symplekin scaffold protein)
- RUVBL2 (RuvB like AAA ATPase 2)
- FLNA (filamin A)
- PCBP1 (poly(rC) binding protein 1)
- DBT (dihydrolipoamide branched chain transacylase E2)
- WNK1 (WNK lysine deficient protein kinase 1)
- TCOF1 (treacle ribosome biogenesis factor 1)
- RPL10A (ribosomal protein L10a)
- RFC2 (replication factor C subunit 2)
- RPL27 (ribosomal protein L27)
- RPL31 (ribosomal protein L31)
- PRR11 (proline rich 11)
- ACTL6A (actin like 6A)
- UBA52 (ubiquitin A-52 residue ribosomal protein fusion product 1)
- RPL8 (ribosomal protein L8)
- TUBA4A (tubulin alpha 4a)
- NACC1 (nucleus accumbens associated 1)
- WDR33 (WD repeat domain 33)
- TUBA3E (tubulin alpha 3e)
- POLR1A (RNA polymerase I subunit A)
- MKI67 (marker of proliferation Ki-67)
- POLR1B (RNA polymerase I subunit B)
- EEF1A1 (eukaryotic translation elongation factor 1 alpha 1)
- HNRNPA1 (heterogeneous nuclear ribonucleoprotein A1)
- RPL12 (ribosomal protein L12)
- ZBTB41 (zinc finger and BTB domain containing 41)
- EIF4A2 (eukaryotic translation initiation factor 4A2)
- CDC42EP1 (CDC42 effector protein 1)
- EXOSC4 (exosome component 4)
- H2AC7 (H2A clustered histone 7)
- SMARCE1 (SWI/SNF related BAF chromatin remodeling complex subunit E1)
- CCT8 (chaperonin containing TCP1 subunit 8)
- DIDO1 (death inducer-obliterator 1)
- RPL13A (ribosomal protein L13a)
- TUBB6 (tubulin beta 6 class V)
- CDRT4 (CMT1A duplicated region transcript 4)
- RPL24 (ribosomal protein L24)
- RELA (RELA proto-oncogene, NF-kB subunit)
- TUBB2A (tubulin beta 2A class IIa)
- NHP2 (NHP2 ribonucleoprotein)
- BOD1L1 (biorientation of chromosomes in cell division 1 like 1)
- CSTF2 (cleavage stimulation factor subunit 2)
- RPL11 (ribosomal protein L11)
- CSTF2T (cleavage stimulation factor subunit 2 tau variant)
- FHOD1 (formin homology 2 domain containing 1)
- RPS16 (ribosomal protein S16)
- HSPB1 (heat shock protein family B (small) member 1)
- CPSF1 (cleavage and polyadenylation specific factor 1)
- HSPA1L (heat shock protein family A (Hsp70) member 1 like)
- POLR2H (RNA polymerase II, I and III subunit H)
- POLR3D (RNA polymerase III subunit D)
- ATF7IP (activating transcription factor 7 interacting protein)
- YBX1 (Y-box binding protein 1)
- PBRM1 (polybromo 1)
- NUCLEOLIN (nucleolin multifunctional protein)
- TARDBP (TAR DNA binding protein)
- NLRP6 (NLR family pyrin domain containing 6)
- POLR1E (RNA polymerase I subunit E)
- NUMA1 (nuclear mitotic apparatus protein 1)
- FIP1L1 (factor interacting with PAPOLA and CPSF1)
- DHX9 (DExH-box helicase 9)
- HSP90AB1 (heat shock protein 90 alpha family class B member 1)
- TOP2A (DNA topoisomerase II alpha)
- HSPA1B (heat shock protein family A (Hsp70) member 1B)
- RBBP4 (RB binding protein 4, chromatin remodeling factor)
- DLAT (dihydrolipoamide S-acetyltransferase)
- DDX17 (DEAD-box helicase 17)
- GNL3 (G protein nucleolar 3)
- CPSF4 (cleavage and polyadenylation specific factor 4)
- VIM (vimentin)
- RBBP7 (RB binding protein 7, chromatin remodeling factor)
- DLST (dihydrolipoamide S-succinyltransferase)
- U2AF1 (U2 small nuclear RNA auxiliary factor 1)
- DARS1 (aspartyl-tRNA synthetase 1)
- RFC3 (replication factor C subunit 3)
- TUBB (tubulin beta class I)
- P4HB (prolyl 4-hydroxylase subunit beta)
- RPLP2 (ribosomal protein lateral stalk subunit P2)
- SRP14 (signal recognition particle 14)
- SRRM2 (serine/arginine repetitive matrix 2)
- RPS19 (ribosomal protein S19)
- RPL7A (ribosomal protein L7a)
- POLR3C (RNA polymerase III subunit C)
- POLR2E (RNA polymerase II, I and III subunit E)
- EBNA1BP2 (EBNA1 binding protein 2)
- RPS3A (ribosomal protein S3A)
- TRIM28 (tripartite motif containing 28)
- TUBB4B (tubulin beta 4B class IVb)
- NOLC1 (nucleolar and coiled-body phosphoprotein 1)
- LOC100130283 (uncharacterized LOC100130283)
- RPS4Y1 (ribosomal protein S4 Y-linked 1)
- EXOSC2 (exosome component 2)
- HSPA5 (heat shock protein family A (Hsp70) member 5)
- PUF60 (poly(U) binding splicing factor 60)
- RPS9 (ribosomal protein S9)
- PRPH (peripherin)
- RPLP0 (ribosomal protein lateral stalk subunit P0)
- EEF1G (eukaryotic translation elongation factor 1 gamma)
- RPS13 (ribosomal protein S13)
- EPRS1 (glutamyl-prolyl-tRNA synthetase 1)
- IARS1 (isoleucyl-tRNA synthetase 1)
- SETDB1 (SET domain bifurcated histone lysine methyltransferase 1)
- CPSF2 (cleavage and polyadenylation specific factor 2)
